Organism: Homo sapiens
Source: GTRD 20.06 (part 2 of 4)
Method: at least one ChIP-seq meta-cluster of the factor in the promoter, -1000 to +100 bp from the transcription start site

Bound genes, continued:
RBM23, UBC, SH3KBP1, ZNF562, ALPK2, ID1, BRF2, SEPTIN4-AS1, ENSG00000262495, RIPK3, CLMN, ZNF169, IQGAP1, GBA1, SPTLC1, ENSG00000225039, CCNL2, ENSG00000255823, ARF4, BOD1, AP006545.2, MAP3K7, RNU5E-1, GPATCH4, ZFAND5,
DHX33, CD81, ENSG00000223797, GDE1, TMEM250, AD000671.3, AZIN1, UBTD1, SETD5, AC087190.2, ICAM5, STX17, ARHGEF28, UBE2V1, TIPIN, UNC5B-AS1, AGPAT1, NAXD, AL121652.1, TMCO6, RN7SKP193, NOL10, ZNF860, HM13-IT1, DUT,
TPM3, SESN1, FOXP2, MS4A4E, MTND1P24, GAPLINC, OSGEPL1, DOT1L, CDCA7L, AC080013.5, SLC25A48, COBLL1, RNU6-987P, PSMD12, ENSG00000235665, TBC1D31, LRP1, ENSG00000182257, KRTCAP2, FUT1, ACBD5, GALNT5, CTDSPL2, LRRFIP1, ENSG00000231292,
ENSG00000167807, AC105094.2, ING1, ENSG00000235354, PAICS, GRK3-AS1, PGPEP1L, KPNB1, LINC02499, RNU6-556P, RNF167, ENSG00000260317, AC087752.3, UBALD2, PIEZO1, ANAPC2, ZFR, SSTR5, PRUNE1, TICRR, MSH5, ENSG00000204685, ENSG00000278944, ARHGEF18, ERLN,
CLDND1-AS1, CDCA3, SNX29, NDUFAF6, NBPF1, UBXN7-AS1, ENSG00000254099, CA13, LARS2, GREB1L, ANK3, AL031123.2, CTNNBL1, LINC02766, SNHG33, MIGA2, ZNF414, KIF20B, CCDC71, EFCAB6, SNORA33, SETMAR, ATAD5, CCDC192, GNPTAB,
BISPR, MELTF, IFT74-AS1, RPH3AL, RBBP6, MRPL55, BBS4, TXNL4B, ZAR1L, RNVU1-27, BAHCC1, AHCTF1, RNU6-1262P, TRMT1, SAP30BP, CIP2A, ACSM3, SIDT2, TUBB, AC090236.2, DCAF13, TTL, ENSG00000253233, SDHAF1, EXOSC4,
DIDO1, RSPH1, RAD18, CRTC3-AS1, DEPDC5, ALDH3A1, SCGB2B2, ENSG00000249520, AC108693.2, AC107884.2, APC, RPS15AP26, CEPT1, NAE1, RPL15P16, LIMK1, ENSG00000234816, CLDN2, IFT80, AL049780.2, VPS26BP1, TYW2, GRPEL2, ENSG00000132204, RN7SL337P,
RPL18, TMEM167A, ERVK3-1, RXYLT1, AL589990.1, OSR1, ZNF219, PABPC4, AC090844.2, BCDIN3D, AC087241.4, CDK16, SYT2, ARHGAP32, CACNB3, AL355472.2, BCL2A1, ZNF10, SELENOH, MIA, THAP8, INTS8, STUB1, ENSG00000271361, CDH26,
RUSC1, LRRC8B, NUCKS1, RNA5SP180, SCUBE2, TMEM116, KLHL18, ENSG00000238266, ADRA1A, KLHL25, EID2B, ENSG00000223546, CDKL1, PAFAH1B1, MTERF4, MLANA, TNNI2, PITPNC1, AL359711.2, RNU6-323P, TNFSF8, CIAO2B, SYT5, AKT1, ENSG00000224093,
LARP7, CCDC88B, FANCD2, ATP10B, UBE4A, LOC124902769, GADD45A, RAB3D, DDX39B-AS1, LOC105375233, ENSG00000271380, TMEM212, MED22, RPL41, ATP1B1, ENSG00000228956, ENSG00000226767, NDUFC2-KCTD14, REXO4, SLC38A11, ENSG00000222589, TFR2, ENSG00000217566, U3, OCIAD1,
HACD3, CD22, PARN, WASF1, FAM8A1, GPX2, AC025465.3, AL355297.2, XPO5, MUC1, PVALB, MIA3, FKBP15, DEPP1, ERCC6L2-AS1, NFATC3, UCHL1-DT, AL023881.1, THAP11, CDK5, LINC01585, FGGY, AC083900.1, USP47, LINC01426,
PYCR1, LNX1-AS2, RNU6-411P, DARS2, LINC01215, ZNF232, RNF113B, CACNA1A, LURAP1L-AS1, ABT1, EDEM3, TRIM46, BTN3A3, FARP2, TRAK2, ZNF490, TRIM23, ZSCAN30, AC007950.2, CYP4F11, POLR3G, MBTD1, YARS1, ENSG00000224467, UGT8,
ZFAND6, AFG1L, MGST2, KCNIP2, MRPS33, AL365205.3, ATAD2, CEACAM21, AL121985.1, ENSG00000278337, RRN3P1, PARP6, PCK2, NME8, AC019118.2, PIGV, PEDS1-UBE2V1, PARD6G-AS1, LOC124900476, CLDN22, LIMA1, ENSG00000227813, PKM, DDI2, ELP3,
KLHL3, COASY, CCR3, SLMAP, KCTD16, TTBK2, ADCY3, TRAJ5, NR3C2, AC087362.1, RHEX, SUCLG1, MICAL2, ACTR1B, SLC35G1, MIR567, AL355303.1, CRKL, PLN, HEXA, ENSG00000223631, KIN, CLIP2, BRD9, HCFC2,
ENSG00000262681, RNLS, PPP2R2A, GPR18, RMP24P1, SNX27, FUBP3, SNORD104, ENSG00000197882, ERCC1, MYPN, HMGCR, SPOPL, USP38-DT, ENSG00000229976, AC018521.2, CLK4, PGAP2, KCNG3, IQGAP2, TRMT61B, KIF25, ENSG00000232896, ENSG00000228293, TOE1,
PEG3, CLN8, CALM2, MCF2L2, HSPA13, SELE, MIR193BHG, ADM, AF124730.1, WBP11, KCNAB1-AS2, IFI35, RBM27, NECAP1, SRSF7, STON2, LOC124906348, GTF2H1, C1D, SPAST, SMARCAD1, AUTS2, MAP6D1, LINC00662, MLLT3,
PRPF38A, AC010857.1, PCSK7, TRIAP1, AL138762.1, CYP2R1, HMOX2, CREB3L1, MT-ND1, IGHV7-56, CCN2, SRRT, ENSG00000255254, AC093227.1, MTRFR, GRB2, LOC100419513, RC3H2, RBIS, FALEC, AL355076.2, FIZ1, HROB, TRAPPC2B, ENSG00000276528,
MIR6854, ENSG00000273961, IGLV3-27, CAAP1, EPCIP-AS1, RNF40, VMA22, ENSG00000237879, SMC3, CT62, MED9, COL6A3, ENSG00000258881, RBKS, ENSG00000269514, PTPA, ZNF692-DT, ENSG00000279758, AL391422.2, MAPK13, METTL16, SLC35A3, LAMC1, WDR6, POLD1,
ENSG00000236044, BIRC3, IRAK4, GON4L, LUZP4P1, PDLIM2, CFAP20, LINC02200, ERCC8, CHD9NB, NAA38, RPS6, PRDM10-DT, ENSG00000273763, GSTP1, MUL1, TOM1, PYY2, RARA, RASGRF1, C16orf95, YIPF2, LMLN, ENSG00000249650, ARF1,
SNX29P2, KEAP1, MED13, LINC00557, HEMK2, SACK1E, KIAA0825, AC091057.4, SP2, ANKHD1, TULP4, RANBP17, NOL3, AL592431.2, ECI2, TTC27, TOR3A, ADCY2, ARL6IP4, CT45A3, TNFAIP3, NHSL1, FHOD3, ENSG00000259375, ENSG00000252192,
PRPSAP2, BUD31, C6orf62, CEP43, DCTN4, SNHG20, HOXA1, ZNF335, ALDH6A1, ENSG00000279306, MIR4434, NHLRC2, HEATR5A-DT, GPR15, C1orf50, AC233992.3, EGLN2, PRKCZ, SAMM50, MIR3680-1, SPRYD7, LOC100129589, OSGEP, PPP1R18, ENSG00000273571,
DNAH9, UBE2K, IST1, GMEB1, ST7-OT4, ARF3, CKLF-CMTM1, RNU6-2, RPL15, SNHG29, AGTRAP, SF3B5, UBE2D3, ENSG00000215105, RAB13, LAMTOR1, REPS1, MIR3649, MIR4482, ATP6V1D, AL136172.1, ENSG00000237955, SUCO, GPX7, BRAP,
LINC00862, HOXB7, TRPC6, ENSG00000237193, ENSG00000279775, ENSG00000255966, SDF2, ENSG00000230731, SRRM2-AS1, ZNRF3-AS1, NUP54, YWHAZ, CARMIL3, APPL1, AP3S2, ENSG00000224086, MAK, RNU6-487P, FAM193B, HMGB3P3, SCML4, RBM4, BBS1, SH3BP5L, RCAN1,
CYP1B1, MMP14, ENSG00000273872, ENSG00000283402, ENSG00000223485, HSDL2, AC008280.3, G3BP1, CCKAR, CCND1, SCAMP4, CSP2, ENSG00000272192, RPL31P22, RPL24, ELL3, AATBC, DNAJC7, AC007923.1, KTN1, OXR1, AC127024.2, DDX39B, NSMCE1, DYNC2I2,
ECT2, HAX1, MYL6B-AS1, AC012501.2, AMZ2P1, BCYRN1, RPL34-DT, PRR3, ASB9, ADPRHL1, JRK, PILRB, PIWIL4, RTKN, RPL13A, NLRP11, ATP11C, PPP2CA, LOC100130357, NOA1, LINC02642, ENSG00000261067, FBXL5, PPFIA3, MICOS13,
AP000347.2, AC005394.1, IGFLR1, HMGB1P50, ENSG00000258120, ATXN7, CAB39L, MAP4K3-DT, NUP42, SLC30A4, WWP1, RNF5, LINC01206, AC133550.3, PCSK6-AS1, KCTD9, AAK1, ZNF251, NGLY1, LINC00467, UBXN1, MRFAP1L1, C11orf24, STX18, VPS45,
ROPN1, AC023137.1, SOS1, ENSG00000235617, HSF1, TMEM208, TRMT112P8, ENSG00000274414, ZNF436-AS1, EMC8, ZNF589, TMEM59, CDC7, TRIP10, CCZ1P1, ENSG00000219784, AL137802.2, RN7SK, GDF15, EIF2AK3, ALKBH6, ST7-AS1, EMC1, KIAA0930, PEX39,
GLP2R, TLR4, ENSG00000248456, SNORA81, PLXND1, C1QB, ENSG00000227755, LPAR1, FEM1B, CEACAM7, POLR1A, SFXN5, ZNF532, C22orf46P, AC007684.2, MIR1302-3, ENSG00000218890, PPP1R15A, Z93930.3, IQSEC1, CD164, COQ8B, HERPUD1, GALK2, CASP6,
REST, ITPRID2, MSC, PRICKLE2, MIR4795, SZT2, RN7SL601P, OIP5, ZNF503-AS2, ENSG00000251583, TPI1P2, AC010976.1, ZC3HAV1, ENSG00000265818, ENSG00000268870, KALRN, ZCRB1, RNF139-DT, ZNF84, CSNK2B, SUPT3H, PAWR, RHBDF2, CSNK1D, CALR3,
AAAS, CCDC186, ENSG00000262777, RNU6ATAC, SSNA1, MIR6790, CLIP4, FAM168B, SMU1, ASH2L, ADAMTS2, ENSG00000276214, BABAM1, MAPKAPK3, IL17RD, ENSG00000223984, LINC01029, TRAV13-1, MARCOL, KIF2C, RRM2, LINC01275, RPRD1B, STAT3, FNBP4,
NFKBIL1, DDX43, CXCL2, ENSG00000273269, ENSG00000255790, AL139241.1, DHX15, ENSG00000283156, ARL6IP1, PLEKHH2, MYO5C, HBD, ICE2, KIR3DP1, SERTAD2, KCTD5, PSAT1, BTN3A1, HSPA8P15, TRBC2, STAT4-AS1, OSBPL3, DHPS, PHKB, ENSG00000253865,
BTN2A3P, LCP1, TMEM170A, TRAPPC14, LINC01339, RHOQ, AGPS-DT, MTA3, HINT1, GCFC2, ITGB8, ENSG00000257921, SORBS2-AS1, SRRM4, LINC03011, ENSG00000260657, ISG20, PRPSAP1, AC090527.3, AMN1-AS1, H3C11, CASKIN2, AL020996.1, LRRC1, TMEM106A,
ENSG00000228274, AGPAT3, AC004231.3, SLC27A4, NXF1, LOC124903074, ENSG00000259595, HEIH, MAD2L1BP, TBC1D13, RBBP5, PEDS1, HMGA2, KLF15, ZNF747-DT, AEBP2, TMCO4, AC080013.4, TBC1D24, RALGAPA1, R3HCC1L, MYH7B, ESRP2, ENSG00000150526, TRIM28,
FBXO3, ENSG00000267375, CSNK1G1, SERINC3, CARMIL1, AC093512.1, RRP8, RRM1, PRRC2C, TRAPPC9, LOC101927702, UQCC6, HSP90AB1, S100Z, HNRNPLL, MIR301B, LGALS8-AS1, SIRT3, TMEM40, ENSG00000279164, ENSG00000258325, ENSG00000181222, SLC8A2, TSSC2, IGLV3-22,
EMP1, NDUFS3, EEF2KMT, AC113133.1, ENSG00000266448, PDIA6, CLCN3, DNAJB4, KIZ, AL365356.4, ZNF77, TPRG1, RHBDF1, SH2B3, PRSS23, CHILL1, NDUFAF7, RPS15A, DNASE1L3, FBXL18, ENSG00000229989, NSMCE4A, SKIL, ENSG00000271508, KIRREL3-AS2,
HAUS6, PIDD1, BMS1P4-AGAP5, TANGO2, C17orf100, AL450469.1, ABCA5, RPLP0, CENPA, SLC35D1, ZCCHC8, RN7SL704P, USP48, MEIKIN, AC068389.2, PNN, RAD9A, PPIA, DYNC2I1, UFD1, RAD23A, ATG5, KIAA1191, ENC1, PAX9,
UBE2V2, RPL27, LINC00910, CHST11, RPS15, RORA, RPL6P25, SAP30-DT, AL031118.1, RELA, PANK1-AS1, FKBP14, SCO2, MIR4515, SNORD36B, SOAT1, LOC124902888, TENT5C, NDUFA9, ANXA2, ENSG00000234061, TOP2B, COQ9, GNL3L, RNU6-332P,
POSTN, KAT2B, UBL5, GOLT1B, ZNF487, ARLNC1, ATG4B, LOXL3, DDX39A, CUX1, MIR2276, ENSG00000281126, RRS1, RARS1, RIPOR2, MIR106AHG, LOC112267977, FBXO24, KLHDC3, MIR100HG, SLFN12, CUEDC2, P3H1, CYYR1-AS1, YJU2,
VTI1B, GCC2, ENSG00000245958, SHMT2, PLSCR3, TBL1XR1, GOLGB1, TINF2, SNF8, LOC100128770, AC034206.1, ANKRD23, FAM227A, RNF213-AS1, XPOT, ENSG00000223799, ENSG00000224187, ENSG00000273009, CD69, DCK, AC103858.2, RBM44, NT5C, RNU5D-1, SCYL1,
MIR3198-1, AL645608.1, ENSG00000253817, ENSG00000222024, TMEM79, AC111170.1, ZC3H15, MIR4522, TIAL1, LRRC37A5P, MAPRE2, PSMA1, TMEM135, AC022001.2, SMC4, AL391069.3, ENSG00000253552, ENSG00000227028, KRR1, ENSG00000225226, HP1BP3, SNORA37, RBM4B, PPP1R15B, TACO1,
DCDC1, ENSG00000279237, ENSG00000259137, CEP152, GAS7, ZNF133, IFT74, SNORA70D, LINC01128, DDX47, POPDC3, PRRG2, RPL36P10, CDK14, MICU3, SLC30A5, ADORA3, KY, REXO5, CLSPN, UGGT1, KDM5A, ENSG00000227014, PRR5, UNC50,
ZNF655, ENSG00000279901, LRRC59, UBE3D, TCP10L, ENSG00000213962, TTK, CDCA2, PARG, RAB27A, LOC101928628, CEP83, AC023389.1, KRTCAP3, PCMT1, AFG2A, HSPB8-AS1, ENSG00000273189, TRIM59, RSL1D1, ENSG00000260342, MIR320C1, EIF2S2, CSTF3, MARCHF8,
ZNF292, SLC2AXP1, ENSG00000258503, AC139887.1, TSGA13, ZNF346, GLIS3, SCIRT, PPP1R14D, ITGB5, PARL, RIPOR1, ENSG00000283618, ENSG00000258999, PREB, ACAD10, TXLNB, MRPL33, RANBP3, WRNIP1, ENSG00000278013, RPS19BP1, LINC00543, ENSG00000258941, TRIM4,
SEL1L3, ZNF703, PIK3CB, ENSG00000225418, ISY1, RPS2P46, RIDA, SNAPC5, DEDD2, SACM1L, TAS2R2, TBX4, AC063923.2, METRN, IWS1, PHB2, CIITA, DMAC2L, SCNN1B, UBE2D2, LINC00881, GOT2, MAPK8, RAB12, ADCK2,
ABCF3, FZD3, DOCK8-AS1, ALG11, C8orf44, OR5K3, ZNF217, AC018653.3, MEN1, CLCA2, SPG21, BRIP1, ENSG00000271119, ENSG00000271888, TMEM236, PITPNA-AS1, CYBC1, MED30, SLC25A46, TLDC2, RBM14, SLC4A2, SKIC8, ENSG00000258465, UBL5P4,
REV1, SNORA11G, AL078605.1, SMARCE1, NDUFB7, SLC23A1, DMPK, BRPF1, ATG4A, CEP164, UNC80, AC007785.1, RPL37, SYPL1, FDPS, SNX16, C11orf71, TMCC1, SLC16A3, AC095057.2, DCAKD, SELL, TUBGCP5, RPL17P12, RMI2,
RXRG, GPBP1L1, LINC01531, STAM, ZC3H3, SUN2, ENSG00000253691, DMTF1-AS1, AC135048.3, SLC9C1, FKBP2, CDC25C, FDX2, MTHFR, LOC105371773, EFNA1, DNAAF19, ENSG00000259316, ACSM4, ENSG00000262304, FAABTP, BCORP1, ENSG00000253720, C6, ENSG00000244039,
ENSG00000256035, H2BC14, RPL7P50, WDFY1, TAF3, RNVU1-19, PIK3R1, RHOG, INTS3, SMARCC1, UBXN4, CROCC, CRIPT, TBC1D12, KANK2, DCTN3, BICRAL, AP001178.3, AMD1, FH, DCP1B, DAZAP1, SMAD3-AS1, ITPR1-DT, SDHAP2,
EMC2, TTLL12, ENSG00000260735, LHX4, PPIAP48, SPATA2, SLC25A15, MFSD11, DELE1, FGR, AC137579.2, WDFY2, PRKD1, RN7SKP34, GKN1, TUBG2, SLC25A3, HJURP, ECE2, CCNB1, CABIN1, SNX17, RNU6-859P, AL354892.2, NSG2,
ENSG00000250529, BDH1, CADM2, INTS14, LOC105370586, RBM33, ENSG00000272446, RAP1GDS1, EIF3B, ENSG00000268133, RN7SL346P, ZNF646, ENTPD3-AS1, ENSG00000256377, SPIN1, DERL2, AC026458.2, CCNE1, FTX, ENSG00000237854, SCFD2, ARID5A, METTL21A, SDAD1, SNRNP27,
THAP12, CYRIB, AC012485.2, AL138900.1, TERC, ENSG00000258896, CTNND1, CSNK1G3, DCUN1D3, TMA16, ZNF436, RPL21P123, PEX3, SLAIN2, NAPSB, MAP4K5, RCN2, OR6C71P, DCN, FTSJ3, FERRY3, TMEM131, ENSG00000265451, SUPV3L1, HELZ2,
PFN2, SLC35B3, NCKAP1L, ENSG00000240050, SLC3A2, SCAND3, AC113418.1, PLAGL1, ENSG00000246334, AC009309.1, TRAJ14, CCL5, ACTR2, ENSG00000273062, AIM2, ZDHHC8, CCNB3, SLC35A1, UTP11, TIMM44, ISL2, ENSG00000235619, ENSG00000261045, PATJ, DGKA,
SRD5A3-AS1, ENSG00000268750, COMMD6, ENSG00000255465, CSH2, TBILA, ENSG00000250863, SEC23A, TTC3, ENSG00000248993, CHFR, RN7SL692P, ADSL, HSD17B6, DCP1A, ZNF138, SEPHS1, HDIP1, APH1B, SLC38A4-AS1, GBE1, STIM2, SRD5A3, ENSG00000249776, SYNCRIPP1,
AC087289.5, AL355490.2, NLRP1, DNASE2B, ENSG00000213590, TAF1A-AS1, GOLGA7, ITGB1-DT, ENSG00000220758, IRF3, AC009133.2, ACTA2, RNPC3-DT, RNY1P15, AL162311.3, ZNF668, CFAP418, MYPOP, ENSG00000272980, CYTH3, EEA1, PHB1, ATP6V0A1, OSGEPL1-AS1, ENSG00000220030,
SCOC, GCC2-AS1, IARS1, NQO2, TMEM263, TAPBPL, RNU4ATAC13P, RB1, ADPGK, RNU6-792P, NINJ1, FAM81B, WTAP, LIMCH1, LRP2, MRRF, RNU6-801P, ANKRA2, ZNF566, GPR63, LONP1, ENSG00000198948, ELF2, PMF1-BGLAP, ENSG00000235636,
TAF15, ENSG00000234177, CFAP74, AP001972.2, MDFIC, ARL15, ENSG00000270868, IP6K2, SLC34A1, WDR47, TMEM30A-DT, NASP, EIF1AD, ZNF439, IKZF5, CTSZ, STAG1, CENPL, LRP1B, AHCYL1, SLC24A3-AS1, CWC22, CENPK, SH3RF2, IL17D,
ENSG00000242267, ENSG00000223402, EIF3D, LINC01513, PRPF4, KIAA1958, STX16, SNRPA, TMCC1-DT, GALNT3, TRAM2-AS1, RABEPK, EPC1-AS1, DDX27, YIF1A, ENSG00000260498, WDR24, MAGI2-AS2, MAP2K4, TRAPPC6A, AC005256.1, SP110, NR4A3, TERF2, ENSG00000228261,
AP2A2, ENSG00000108442, LOC100419046, BNIP3P11, LINC00933, FHIP2A, CCDC80, AC021351.1, SC5D, C17orf75, ENSG00000280890, STT3A-AS1, USP38, PITPNM3, PRSS16, ENSG00000255760, RGMB-AS1, PELI3, MIR3613, DHRS4-AS1, CLTC, RAF1, SCRT2, DPYSL2, PCYT1B,
ZNF592, ENSG00000278862, ENSG00000279126, KRT6C, ZEB1, ENSG00000255138, LINC02576, CCPG1, RASAL1, SECISBP2L, COX16, TIMM10, ELOC, NUP37, ENSG00000275069, RAB18, DDOST, HMCES, ART4, MOCS3, RAB5B, GABARAP, VPS72, LOC102724642, CYB5R3,
RN7SL1, TDH, NAA50, LINC00242, MIR8088, EEF2, POLRMT, AL357314.1, ZSCAN21, NDUFS6, OTOF, AFF1, ENSG00000158169, LOC124902923, HSH2D, RPUSD2, TFEB, CC2D2A, ITGA3, ASCC1, M6PR, STARD10, LRRC40, TTC21B, BACH2,
TMED10, ENSG00000186854, TRIM52, LSM8, CLUHP3, FANCL, RBM7, ADGRE2, ENSG00000259054, LINC02090, ALG2, ARHGAP1, CTSK, EMC1-AS1, ENSG00000268140, LRRC37B, ZNF274, SNAI3-AS1, LINC01960, SLC48A1, H2BC6, PRRC1, AC124944.1, NR0B2, SP100,
IRAG2, ABHD14A, AC008885.2, DNAJB5, PECR, ENSG00000237092, ING2-DT, ANTKMT, PAK1, C3orf62, AC012555.2, APEX1, MAP2K5, CHMP7, CCDC191, OR9H1, MLH1, MBD5, MGME1, AARS2, LINC02284, TENT4A, PHF19, ENSG00000151327, DDX11-AS1,
KEL, HECW1, IGF2BP3, AL035701.1, LOC105372480, PSMC1P6, C19orf53, SRGAP3, HADHA, CASP4, SLC12A2, RPS17, RBM41, ENSG00000231170, ENTPD5, TRAF4, NKTR, DNASE1L1, AMOTL2, AC008592.2, SHPK, AL031283.3, ARFRP1, ENSG00000279166, TBL2,
GIHCG, NRGN, CCT2, ZDHHC12, ZNF425, GRAP, AC010327.5, ZDHHC18, VIM, PROSER1, ZNF572, CFAP99, MAPKAPK5-AS1, ENSG00000232909, MVD, LRRC9, NOX5, LAMTOR5-AS1, RSAD2, CLTA, ARID1A, TMPRSS4, USP35, ZKSCAN8P2, ENSG00000271395,
BCL2L13, CLSTN3, AC100835.1, PTPN9, DHRS1, SMG5, KCTD7, MTFR2, MITD1, TCIM, PPM1A, LAMTOR4, CLPX, AC011466.1, GVQW3, SLC6A15, PUM1, MINDY2, SUPT20H, LOC100287498, POM121L2, FOXP1, SAXO1, TMEM39B, BEND7,
MRPS28, UXT, RNA5SP218, RFTN1, C6orf89, C10orf95-AS1, SNORA13, ENSG00000260729, VPS35L, EPB41, SURF6, LDLRAD4, BIN1, SMPD2, LINC02846, YAE1, AC099482.1, THOC5, CAPG, ORMDL1, LZIC, APOBR, KCNJ13, ENSG00000272195, RPL12,
FABP5, DCAF6, EHBP1, OTUD6B-AS1, RLF, ENSG00000259522, MIR7-3, LINC-PINT, ADAM28, ENSG00000258017, DLG4, ITPR2, MICU1, PPP2R5C, AP000781.1, GTPBP4, ARL13B, ENSG00000258924, RPL23A, UCHL1, FAM120A, ENSG00000236617, IRF8, TBC1D17, AP005131.3,
LINC02018, MEPCE, NCKAP5L, RNU2-17P, ENSG00000260443, ENSG00000267518, ZNF33B, TADA3, NCAN, ENSG00000280537, SLC2A4, IGHMBP2, PTPN3, COMMD3, DPM1, ANKLE1, THUMPD1, TRAPPC2, LTA4H, MOB2, AP1B1, RPL31P51, C2orf69P1, ENSG00000230258, ENSG00000237786,
ENSG00000261442, RNF227, RNA5SP483, AC005307.1, AL160291.1, MED11, ENSG00000256810, ABI1, SLC7A13, ENSG00000260249, ZRANB2-DT, DMXL2, CDK5RAP2, LCDR, OLFM1, ABCA4, AL354707.1, C4orf36, ZNF213-AS1, PRELID3A, FAAP24, BBX, ARL3, ORC3, RBM48,
MED15, SPAG1, FAH, RUFY1, OR52K2, USP7, MAL2-AS1, NSMCE1-DT, AC073530.1, ENSG00000251299, PAX6, IKBKG, PTCD2, PLTP, ENSG00000264488, LINC01149, ENSG00000276496, HNRNPA1P17, ENSG00000254762, SMOC2, CEP128, CNOT1, KIR2DS4, WASF2, ENSG00000266913,
SKIC2, RYR3, SSBP2, PRDM1, VNN1, PIP4P1, MYO1D, PANX2, ATG7, LNP1, PRMT2, GTSE1-DT, ZNF397, RNU12, DNAJC28, WDR89, TECR, RINL, EXOC8, VAMP8, TMBIM1, PARD3B, SLC41A1, RNVU1-14, HOXA11-AS,
PER1, RHBDD3, AC026124.2, INVS, TJAP1, ZNF26, EMSY, ETV2, SPART, AC145207.1, APRT, CSE1L-DT, AL033528.2, TRBJ2-2P, SLC38A10, MCM3, ENSG00000260233, Metazoa_SRP, TBC1D15, PRICKLE2-AS3, ZNF37BP, ENSG00000283097, KYAT1, RETSAT, IL1R1,
NAPG, CNOT7, PDP2, TNFRSF10A-DT, RPL21P43, ENSG00000175779, CLK3, FRAT1, INO80B-WBP1, GGT1, SON, ENSG00000247199, TXN2, FBXW5, SYNGAP1, TNIP2, ST3GAL6, ENSG00000215447, EHD1, MAP3K11, CYB5R5, CUL7, SPATA7, RNU4-2, PSMA6,
PCDHB16, AKR1C3, GOLIM4, ZNF555, VTRNA1-2, TNFRSF21, RBM39, USP34-DT, RHOBTB3, GACAT1, ESPN, TMEM45B, CHTOP, TOMM22, SPATA24, HADHB, ENSG00000224043, GTPBP2, RNU6-1069P, MFSD1, HNRNPA0, BTBD9, RPS15AP22, ENAM, FBLN2,
CHCHD3, ENSG00000275146, ENSG00000279428, SREBF2, FAM222A, HDLBP, MAP4, NPHS1, EYA4, ENSG00000259489, AL353708.1, PTCD3, PTPRQ, DPF1, PAPLN, RNU6-797P, SEMA4B, PAQR5, STMN1, RNF113A, ENSG00000224220, AP002008.1, METTL14, TRMT5, CAPN7,
AC024651.2, SCN8A, SNORD26, CDHR1, CHMP3, HELB, TFIP11-DT, ENSG00000236008, ARID4A, SPTA1, AC007663.3, H4C4, TUT4, SNORD50B, ATP5ME, PTP4A2, CHCHD5, AC027801.3, BICD2, LYRM1, LNCATV, RTN1, GCNT3, ENSG00000141858, ENSG00000280348,
AC037459.3, NDUFA10, MIR4499, PSMA2, ATP6V1F, AC004801.6, SOX12, ACOT2, NUBP2, ZNF627, HSD17B4, ENSG00000235214, SELENOT, TRIQK, AC093072.1, CD28, LINC01907, ZFAND4, CTDNEP1, TLN2-AS2, KMT5C, LIPE, ZBED3-AS1, ENSG00000279957, ENSG00000229473,
ENSG00000253227, ZNF526, PLAGL2, SELENOK, IGLV7-43, B4GALT5, DYNLL2-DT, AC245014.3, MYLK2, ABCA6, AIDA, VOPP1, ENSG00000269921, BLM, LRIG2, PRKCI, PCNX3, ENSG00000124593, TCP11L2, TBC1D20, LAP3P1, TM7SF3, RNF6, COP1, RRP15,
ENSG00000267334, MZT2B, KBTBD4, STK31, L3HYPDH, UBE2L5, NCKAP5-AS2, SRCAP, CAPS, SORBS2, Z82244.2, TMEM179B, PA2G4, ZSCAN32, ACAP3, SNORD12, ENSG00000256861, ADORA2A, CKAP5, PGR, APH1A, NOLC1, SLC34A3, LRRC8D, EBAG9,
SH3D19, GABPA, GINM1, ZNF276, RN7SL296P, TVP23A, USHBP1, ENSG00000226664, DDIT3, IL19, ABCD4, ACLY, ENSG00000282836, GLCCI1, TGIF1, ENSG00000225442, CYB5B, CCL3-AS1, EPS15L1, RPS23, MIR5700, DDX21, AP002358.1, IVNS1ABP, GNAI2,
CFAP144, SRSF2, EXO5, PATL2, ENSG00000223511, SPOUT1, PSMC5, FLT3LG, ENSG00000271779, MKRN2, AL118558.3, MX1, STIM2-AS1, LYST, FNDC3B, ZNF341-AS1, WAPL, RBM12B, RNU1-62P, ANKRD13C, TCAIM, LINC00488, RPS6KA5, AC018755.1, KCNN1,
SLC25A20, HESX1, PPM1J, SOCS7, VN1R53P, AC005696.1, ENSG00000247570, SLC12A2-DT, RABEP2, ENSG00000242162, LOC112268411, ARL14EP, ALKBH8, APOL6, AL158832.1, SRA1, ENSG00000261002, TM4SF1-AS1, NR2F1-AS1, PCDHA10, ENSG00000259285, RNU6-497P, SPTY2D1, SARAF, ZNF700,
RPS4XP5, NT5C3A, ENSG00000237298, TMEM18-DT, AL121906.1, MRGPRX1, CDIPT, ZFAND3, P4HB, DIMT1, CCND3, ENSG00000238178, EIF4G2, EIF2S1, ENSG00000257292, PHACTR4, FAM174A-DT, RPL9P28, ZFAND2A, ZNF649, LRBA, LOC105375344, QPCTL, PGD, USP7-AS1,
COL20A1, SRPK2P1, LINC03040, ADD3, LOC101929372, MED25, SRP54, MOV10, CYB5R4, ENSG00000230551, PTPN14, OXSR1, SRD5A1, RNY4, ACTL6A, NUB1, RAVER2, TXNDC15, RBM19, PPIB, CTC1, RN7SKP179, AC024475.1, CIB4, ENSG00000179362,
ENSG00000272525, PEAK1, GCSAM, SNORD55, ESAM, MAP1S, NWD1, ENSG00000267477, AC009951.5, ENSG00000234961, CTAGE13P, MIR99AHG, GABARAPL1, TDP1, LINC01270, AC073283.1, PRKAG2, DUSP18, SNORD12C, LOC124909496, HOXA6, DDX51, RP9, CHMP4B, ACKR2,
NDRG2, UBXN8, CD40LG, AL442067.2, H4C3, RALY, OSCAR, LMNA, ENSG00000279600, CBFB, RPL7AP82, ENSG00000167459, PXT1, ATAT1, CUTA, ELP1, ENSG00000227141, TMEM41A, CPM, LMAN1, MIR4458HG, POLK, TMEM205, STIM1, ENSG00000228700,
SRSF8, DMAP1, ACRBP, LSM10, NBEAP2, RNF213, IDH1-AS1, AC007656.2, MED31, B9D1, AKAP7, TEX9, ENSG00000203497, ENSG00000231584, TCF3, PDCD6IP, RPS8, PJA2, HNRNPA3, CLIP1, LRRC37A6P, GGA2, ACTR3C, MASTL, SRRM1,
RNVU1-6, IPO11, UBQLN2, USP20, RNVU1-34, BIRC5, GPRC5B, LAMP1, WDR73, HS1BP3, TSC2, ZNF563, PTCRA, NSUN4, LRRC47, ZBTB45, ZNF428, IQCB1, DYNLT2, PNKD, AP3D1, TRIM9, GM2A, AP5M1, UCHL5,
ZNF79, ENSG00000238837, NCOA4, H4C2, LOC124905134, SMAD1, RPL34, MIR6781, MCTS1, DNAJC25-GNG10, ENSG00000268790, WASL, CCAT2, MIOS, ENSG00000254635, TRIM32, MOCS2-DT, DCAF10, TJP3, C19orf48P, RNA5SP68, ENSG00000224082, DNAL4, MAD2L1, WBP4,
AL356966.1, CS, IL16, SFN, GTF3C1, AC092068.3, EFHC1, CLDND1, PSMA7, DNAH6, NCEH1, DPF3, MAD1L1, LOH12CR2, ARHGEF9, MRPS15, EPC2, GPRC5C, RNF32-DT, LOC124904039, ENSG00000231513, ENSG00000226420, DENND5B, OR4F13P, VWA5A,
AL359378.1, EED, KATNAL1, LOC105379327, SAE1, U2SURP-AS1, DONSON, NQO1, CEP44, ATP6V0CP3, RPL10, ZKSCAN4, TRIM39-RPP21, AVPR2, CPS1, FSD2, SNTG2, MCCC2, PYGO2, OTUD6B, UBE4B, TAOK1, GATC, KC877392.1, AL158211.4,
AP001180.2, EDC4, LINC02800, TM2D1, NOL6, ZNF600, DENND3, FHL2, PPIL6, STX16-NPEPL1, PDK2, NEK9, NAA35, RNA5SP492, HPF1, AC018926.1, TMEM129, ITGA6, CFAP57, POLE4, KRT39, ENSG00000206828, BMI1, AL049794.2, ENSG00000255432,
PPM1K, TMEM97P1, CD248, MIR142HG, NAA25, PDSS2, LOC124901405, COX7CP3, ENSG00000272772, LINC01089, STK36, METTL9, SLC7A11, HMGB3P10, JARID2, PET100, TNFRSF8, ZFP36L1, YOD1, RNF43, MIR31HG, ENSG00000230993, ZNF207, SCP2, AC004943.3,
CDK17, SLC41A2, PARP2, ANKLE2, FO704657.1, ENSG00000251521, GCLM, MBTPS1, REXO1, AHI1, B3GALT9, ENSG00000234008, NID2, LNC-LBCS, WDR81, CNPY4, CCT6B, BCO1, HGFAC, PPIL3, RN7SL542P, WAC, GNB1, RBCK1, NSA2,
SOX2-OT, COQ7, GNA12, NEK1, EFCAB6-DT, SF3A3, SPG11, MIR4999, TXNDC12, FBRSL1, SMPD1, RPLP1P10, DDX49, TMEM87A, TRBV29-1, AP5S1, SAR1A, LOC105371824, DNAJC24, AC084262.1, ENSG00000269476, DMC1, PIGC, EGOT, ENSG00000213028,
AC100778.1, ATP1B3, C8orf33, SCAND1, DMAC2, MIR5194, ENSG00000229582, ENSG00000257883, PRDX5, RCC2, AC099524.1, C15orf62, SLC22A23, NCAPG2, AC131934.1, SEPTIN3, HINFP, RSBN1L, CCDC61, PIP5KL1, AC016027.1, TP53, ENSG00000263307, ENSG00000279368, NHERF2,
ING2, EPOR, LINC00560, TRIM68, GET3, POLR2H, AL137784.2, HSD17B11, PHF23, ENSG00000197099, HRH1, LEAP2, ARAP1-AS2, TAGAP-AS1, TXNDC9, CEP95, GANC, CLASP2, HSPE1, ZFAND2A-DT, RRAS2, ENSG00000280284, COL4A2-AS1, DQX1, MLLT10,
SUPT4H1, NDUFA2, AFG2B, ENSG00000224944, ST7L, KLF13, FRYL, RNA5SP493, DHFR2, LINS1, ERICH3, ENSG00000278446, TRAJ23, ENSG00000225406, AC000035.1, MTA2, SARDH, MDC1, SIK2, VDAC2, MIR3165, SRPX2, DXO, NSD3, PCNX1,
AADACP1, AC142472.1, PPP4R1, PLA2G4E-AS1, AKAP9, RFX2, SCAF11, SCPEP1, CKAP2, RABGAP1L-AS1, SLC7A6, ACP6, PDE1C, ZNF701, RNF111, NFE2L2, ENY2, LUC7L, TRBV5-1, ENSG00000228393, ENSG00000274114, UXS1, CTTN, ATP5MK, LYVE1,
PYM1, SLX4IP, ITGAE, FPGS, MTPAP, AC005523.1, AC108517.1, PHAX, DENND4A, CSTF2T, UMAD1, TMEM214, BTD, ORMDL1P1, ENSG00000223650, ZNF286A, ENSG00000270160, SMYD1, GNAS, GMNC, GTF2H3, SNORA16B, SMARCA2, ENSG00000261886, TFPI2,
PPP1R13L, MRPL16, ENSG00000271385, RB1-DT, ORC5, CORO2B, SLCO1B3, RANBP9, PTPN22, ZNF45, ERI3, SLIRP, FEZF1-AS1, AC061975.1, PLAAT3, LRRC37A3, LRRC32-AS1, FNDC3A, SELPLG, RNF181, ATP5MF-PTCD1, MAP1LC3B2, KBTBD12, ERBIN, TFAM,
ITPR1, CASC8, MRC2, ZNF687, ENSG00000272834, FKTN, COA5, TNS3, R3HDM1, AFTPH, CNTN1, AC007308.1, ENSG00000234984, AC092162.2, ST6GALNAC6, ZNF180, ADAM29, MIAT, MPRIP, VRK3, LMBRD2, HNF4A-AS1, PSMD13, PSCA, PDHX,
RNU11, SLC15A4, TMEM169, ENSG00000267292, ENSG00000237550, NXN, AC011445.2, ENSG00000268784, FLG-AS1, PPME1, ZNF76, ARHGAP33, U2SURP, SDHA, CDK2AP2, LIME1, GMPS, KLHL7, LY9, CYP4F12, NMI, LGALS3BP, GALNT11, AP000424.2, AC002310.4,
AMN1, AC008875.1, ENSG00000146147, PIK3C3, EIF2B4, AL162274.1, ENSG00000225742, C17orf114, SMG7, ZSCAN5A, AC087620.1, ENSG00000279865, AC112236.2, MEI1, XPOTP1, TMED5, FNTB, RAP1B, CCDC146, ENSG00000262691, AL138831.1, TRIP6, SEC14L5, RPS3, ZC3H13,
BST2, ENSG00000251516, TMBIM4, LOC100507053, TNFRSF10A, CCDC102B, RPL13, HERC1, AL161421.1, CCDC150, TNRC18, HAT1, DEFB134, ENSG00000279860, ENSG00000231770, TWNK, NPRL2, ENSG00000241532, NUDT18, ENSG00000257052, STRN4, ENSG00000179141, FAF2, VPS13D, SUGCT,
IK, CDC45, RANGRF, NEK5, MDS2, AL109807.1, TPH2, ENSG00000275971, CDC42SE2, MCTP2, KRT10, CCNE2, ENSG00000260404, LOC100419356, VAMP1, LOC100419641, PAX8, IRF5, LAPTM4A, ENSG00000252408, EML4, UBL7, TXNDC5, CCDC9B, MCM3AP,
RNVU1-33, GSTO2, ENSG00000278334, ENSG00000268400, TMEM44, BLOC1S3, GLG1, ENSG00000248616, DAD1, DOK4, TMOD3, DDHD2, BAIAP3, ENSG00000250678, BPNT2, CRY1, RPS29, CD101, TRAJ24, ENSG00000225642, ERCC6L2, CNOT10, CRACDL, CREM, MCM2

Factor: MAFK (MAF bZIP transcription factor K)
